GO term: double-strand break repair via alternative nonhomologous end joining
Species: Saccharomyces cerevisiae S288C
Database: Gene Ontology annotations
Description: An instance of double-strand break repair via nonhomologous end joining that is independent of factors important for V(D)J recombination (as opposed to classical nonhomologous end joining). It often results in a deletion with microhomology (i.e. 5-25bp homology) at the repair junction. Among different subclasses of nonhomologous end joining (NHEJ), alternative NHEJ appears to play a significant role in the etiology of mutations that arise during cancer development and treatment.
Identifier: GO:0097681
Synonyms: double-strand break repair via microhomology-mediated end joining
Parent terms: is a double-strand break repair via nonhomologous end joining
Aspect: biological process
Evidence codes: IBA biological aspect of ancestor

Genes annotated directly (1):
- YMR114C (putative peptide hydrolase): involved in, IBA
